Organism: Homo sapiens
Source: Enrichr library Virus-Host PPI P-HIPSTer 2020
Set type: human proteins that interact, or are predicted to interact, with a virus or viral protein
Resource: http://phipster.org/

Genes (23):
- APP (amyloid beta precursor protein)
- BAG3 (BAG cochaperone 3)
- BRCA1 (BRCA1 DNA repair associated)
- CD46 (CD46 molecule)
- CD55 (CD55 molecule (Cromer blood group))
- CSMD1 (CUB and Sushi multiple domains 1)
- CSMD3 (CUB and Sushi multiple domains 3)
- CSNK2A1 (casein kinase 2 alpha 1)
- FN1 (fibronectin 1)
- GRB2 (growth factor receptor bound protein 2)
- NPM1 (nucleophosmin 1)
- SELP (selectin P)
- SFN (stratifin)
- SRC (SRC proto-oncogene, non-receptor tyrosine kinase)
- STAT1 (signal transducer and activator of transcription 1)
- STAT3 (signal transducer and activator of transcription 3)
- SVEP1 (sushi, von Willebrand factor type A, EGF and pentraxin domain containing 1)
- YWHAB (tyrosine 3-monooxygenase/tryptophan 5-monooxygenase activation protein beta)
- YWHAE (tyrosine 3-monooxygenase/tryptophan 5-monooxygenase activation protein epsilon)
- YWHAG (tyrosine 3-monooxygenase/tryptophan 5-monooxygenase activation protein gamma)
- YWHAH (tyrosine 3-monooxygenase/tryptophan 5-monooxygenase activation protein eta)
- YWHAQ (tyrosine 3-monooxygenase/tryptophan 5-monooxygenase activation protein theta)
- YWHAZ (tyrosine 3-monooxygenase/tryptophan 5-monooxygenase activation protein zeta)

Set: Human rhinovirus A46 1B (VP2)
